Organism: Homo sapiens
Source: Rat Genome Database disease ontology annotations
Further genes annotated only to more specific terms: 5338
Evidence codes: EXP inferred from experiment; IAGP association of genotype and phenotype; ISO sequence orthology

Genes annotated directly (19):
- BAX (BCL2 associated X, apoptosis regulator): treatment, ISO PMID:24228095
- BCL2 (BCL2 apoptosis regulator): treatment, ISO PMID:24228095
- BDNF (brain derived neurotrophic factor): treatment, ISO PMID:32120967
- BMPR1A (bone morphogenetic protein receptor type 1A): IAGP PMID:11381269; IAGP PMID:16525031; IAGP PMID:16685657
- CASP3 (caspase 3): ISO PMID:24228095
- DDIT3 (DNA damage inducible transcript 3): EXP from CTD PMID:20668000
- GCH1 (GTP cyclohydrolase 1): treatment, ISO PMID:33967762
- IL17F (interleukin 17F): treatment, ISO PMID:31496325
- MUC2 (mucin 2, oligomeric mucus/gel-forming): treatment, ISO PMID:22293291
- MYO5B (myosin VB): EXP from CTD PMID:18724368
- NOD2 (nucleotide binding oligomerization domain containing 2): IAGP PMID:20646002
- NOS2 (nitric oxide synthase 2): EXP from CTD PMID:11713966
- NTRK2 (neurotrophic receptor tyrosine kinase 2): treatment, ISO PMID:32120967
- P3H2 (prolyl 3-hydroxylase 2): ISO from OMIA PMID:25860808
- PPIF (peptidylprolyl isomerase F): EXP from CTD PMID:20668000
- SAMD9 (sterile alpha motif domain containing 9): EXP from CTD PMID:27182967
- SGO1 (shugoshin 1): EXP from CTD PMID:25282101
- SLC10A2 (solute carrier family 10 member 2): IAGP PMID:9109432
- SOD2 (superoxide dismutase 2): treatment, ISO PMID:26301045

Disease: intestinal disease
A gastrointestinal system disease that is located in the intestine.
Identifier: DOID:5295
Synonyms: intestinal diseases
Parent terms: is a gastrointestinal system disease
Child terms with annotated genes: inflammatory bowel disease (416); intestinal schistosomiasis (18); inguinal hernia (66); sitosterolemia (2); enterokinase deficiency (1); intestinal infectious disease (6); intestinal atresia (14); short bowel syndrome (4); protein-losing enteropathy (6); trichuriasis (3); rectal disease (4800); mesenteric vascular occlusion (4); cecal disease (8); intestinal perforation (6); Peutz-Jeghers syndrome (2); duodenum disease (107); colonic disease (4862); Cronkhite-Canada syndrome (46); diverticulitis (4); intestinal obstruction (164); Whipple disease (1); Intestinal Fistula (5); Ileal Diseases (10); Intestinal Neoplasms (4627); Enterocolitis (60); Parasitic Intestinal Diseases (13); Malabsorption Syndromes (160); Steatorrhea (4); Mesenteric Ischemia (4); Intestinal Ischemia (47); Enteritis (21); Drug-Induced Enteropathy (4); bowel dysfunction (174)
